# PKN3 (protein kinase N3)

Organism: Homo sapiens
Source: KEA3, mentha library
Content: binding partners from mentha

Interacting proteins (83):
- BMAL1 (basic helix-loop-helix ARNT like 1)
- GIT1 (GIT ArfGAP 1)
- VPS53 (VPS53 subunit of GARP complex)
- CDH5 (cadherin 5)
- PHLDB3 (pleckstrin homology like domain family B member 3)
- PHF21A (PHD finger protein 21A)
- P4HA2 (prolyl 4-hydroxylase subunit alpha 2)
- TRIM29 (tripartite motif containing 29)
- STRN (striatin)
- KIF20A (kinesin family member 20A)
- HAVCR2 (hepatitis A virus cellular receptor 2)
- PPP2CA (protein phosphatase 2 catalytic subunit alpha)
- NUDCD3 (NudC domain containing 3)
- KRT31 (keratin 31)
- THAP11 (THAP domain containing 11)
- STRN3 (striatin 3)
- RPRD1A (regulation of nuclear pre-mRNA domain containing 1A)
- PLD1 (phospholipase D1)
- CAVIN1 (caveolae associated protein 1)
- ZNF785 (zinc finger protein 785)
- VSIG4 (V-set and immunoglobulin domain containing 4)
- EIPR1 (EARP complex and GARP complex interacting protein 1)
- RCOR1 (REST corepressor 1)
- HDAC6 (histone deacetylase 6)
- CCHCR1 (coiled-coil alpha-helical rod protein 1)
- GIT2 (GIT ArfGAP 2)
- PSMD9 (proteasome 26S subunit, non-ATPase 9)
- RABGEF1 (RAB guanine nucleotide exchange factor 1)
- HNRNPH2 (heterogeneous nuclear ribonucleoprotein H2)
- VPS50 (VPS50 subunit of EARP/GARPII complex)
- DEF8 (differentially expressed in FDCP 8 homolog)
- RABGAP1L (RAB GTPase activating protein 1 like)
- MAS1 (MAS1 proto-oncogene, G protein-coupled receptor)
- HNRNPD (heterogeneous nuclear ribonucleoprotein D)
- APBA3 (amyloid beta precursor protein binding family A member 3)
- TUBA1C (tubulin alpha 1c)
- ZNRD2 (zinc ribbon domain containing 2)
- TUBG1 (tubulin gamma 1)
- TFIP11 (tuftelin interacting protein 11)
- GOLGA2 (golgin A2)
- PPP2CB (protein phosphatase 2 catalytic subunit beta)
- ARHGAP10 (Rho GTPase activating protein 10)
- YEATS4 (YEATS domain containing 4)
- MOB4 (MOB family member 4, phocein)
- OIP5 (Opa interacting protein 5)
- CCDC122 (coiled-coil domain containing 122)
- DHX40 (DEAH-box helicase 40)
- EFNB2 (ephrin B2)
- SKAP1 (src kinase associated phosphoprotein 1)
- TSPYL6 (TSPY like 6)
- CPSF3 (cleavage and polyadenylation specific factor 3)
- RHOA (ras homolog family member A)
- TFPT (TCF3 fusion partner)
- CCDC93 (CCC complex scaffolding subunit CCDC93)
- MANSC1 (MANSC domain containing 1)
- TGFBR2 (transforming growth factor beta receptor 2)
- NUF2 (NUF2 component of NDC80 kinetochore complex)
- HECW2 (HECT, C2 and WW domain containing E3 ubiquitin protein ligase 2)
- CFAP97 (cilia and flagella associated protein 97)
- HMG20A (high mobility group 20A)
- DZIP3 (DAZ interacting zinc finger protein 3)
- CEP170P1 (centrosomal protein 170 pseudogene 1)
- IL17RA (interleukin 17 receptor A)
- CLOCK (clock circadian regulator)
- MTUS2 (microtubule associated scaffold protein 2)
- VPS51 (VPS51 subunit of GARP complex)
- PTGER3 (prostaglandin E receptor 3)
- VPS52 (VPS52 subunit of GARP complex)
- TUBA1A (tubulin alpha 1a)
- NCKAP5L (NCK associated protein 5 like)
- RABEP1 (rabaptin, RAB GTPase binding effector protein 1)
- MAX (MYC associated transcriptional regulator X)
- PNMA1 (PNMA family member 1)
- EFNB3 (ephrin B3)
- PPIA (peptidylprolyl isomerase A)
- HAUS6 (HAUS augmin like complex subunit 6)
- ITGB3BP (integrin subunit beta 3 binding protein)
- GRIPAP1 (GRIP1 associated protein 1)
- SKA1 (spindle and kinetochore associated complex subunit 1)
- TUFT1 (tuftelin 1)
- ARHGAP26 (Rho GTPase activating protein 26)
- HNRNPU (heterogeneous nuclear ribonucleoprotein U)
- GOLGA5 (golgin A5)
